# Carcinoma in situ of esophagus

Organism: Homo sapiens
Source: DisGeNET, all sources
Class: Neoplastic Process

Score 0.3 or more (6):
DCC, EGFR, RNF6, TGFBR2, LZTS1, WWOX

UMLS: C0154059
